Gene list: primary bacterial infectious disease
Species: Homo sapiens
Database: Harmonizome dataset DISEASES Text-mining Gene-Disease Association Evidence Scores
Description: A bacterial infectious disease that results_in infection by bacteria as a result of their presence or activity within the normal, healthy host, and their intrinsic virulence is, in part, a necessary consequence of their need to reproduce and spread. (Human Disease Ontology, DOID_0050338)
Set type: disease
Association: gene-disease associations from automated text-mining of biomedical literature
Measurement: association by text-mining

Genes (1645):
CD4 CD79A EEF2 ADCY2 EXTL3 ADA DPT TNF HSPD1 TLR2 IL2 GNA15 HBEGF GNA11 ALB MLLT1 SLC11A1 REV1 VAMP3 VAPA SUMF2 PARP1 VAMP2 TMSB10 CRP
IL10 POMC LYZ IL1B ESX1 IL4 CD86 TNFRSF1B TLR4 NELFCD NSF CXCL10 TOX SDHD MYD88 CD80 CSF2 MEFV IFNG TF ADCY4 GNLY STAB2 IL2RA CALM3
CALM2 CD209 ADCY7 CALM1 ARF1 ALPG ALPP ALPL FOXP3 INS ADCY1 CD40 LTB TGFB1 FN1 TLR1 IL6 ADCY3 VIP ADCY10 HLA-B FOS PRF1 TSPO CD1B
ADCY9 TBP IFNGR1 SUCLG2 CCL2 ADCY6 PTBP2 ADCY5 SLC17A6 CD69 CARD17P ARF5 DNAH8 ADCY8 IL12RB1 DPH5 HLA-A PITPNM1 TPR CARTPT CXCL8 TAC1 VAMP1 CCR5 CXCL13
TES AFF2 PCYT1A WDFY2 CCR7 CCL3 TLR6 HP HPR HTRA1 HLA-DRB1 ELK3 PTBP1 ICAM1 ITGAM ARF6 ESCO2 ITGA2 NGF MRC1 SNAP23 NAT2 CD83 SP110 ACTA1
VDR CD27 LTF PLG APOH P2RX7 PPP1R14A LAMP1 MGAM CSN1S1 IL1A TIRAP ELF3 TLR5 CAV1 HLA-C PACRG GOT1 CD19 GOT2 CXCL9 ART1 DPH1 FLNA CD40LG
CHAT IRGM ART3 DECR1 DPH2 CAT CS FTL NOS2 MIXL1 TFRC EEA1 TLR9 IL17A THY1 ICAM3 SMUG1 GCG F2 LGALS4 GLB1 QTRT1 PVALB NOD2 GNRH1
CALCA PLA2G1B LTA TADA1 NLRC4 IL12B CD68 SYT2 PTH TUB MBD1 CD276 FTH1 LRP5 AKR7A2 WARS1 IL18 SLC17A7 CFP KNG1 CD1D OR4F29 INHA SOD2 SRGN
CD38 AHR HSPA4 BCHE MBP CYP2B6 CXCR3 GAD2 CTSC IFNA1 CAMP EDNRA ARF4 ZP3 CCDC122 ITGAL LCK FSHR STAT1 ACP3 ACE SST CLPP STX3 RHOBTB2
STX4 ARL6IP5 PRRC2A CENPV CYTIP CLEC4E TH ANXA4 CD58 IL1RN CORO1A B2M DCN CD248 CLPB IGHV3-30 GALE STX1B HLA-DRB4 PER1 PIK3C2A IL31RA AVP CCL5 F3
FURIN CALB1 H1-3 TRAC MGAT4C CFTR ARSI ADCYAP1 CYP2E1 GABBR1 PI3 TBX21 GNG8 FGF1 ARF3 RNF112 GRP HLA-DRB5 CDKN2A ARFIP1 CTLA4 SRC LXN GZMB NONO
G6PD C3 GUSB CP NCAM1 CXCR2 ERVW-1 SYN1 SELENOV HSD3B1 DPH3 STX1A GPR162 SELL NME4 NME3 CLDN11 CD1C OPRM1 NDUFAB1 TG TNFRSF1A PRTN3 NPY CTSD
CCL4 OR10T2 LY96 CD44 MMP9 IGF1 FASLG MARCHF7 IRF1 IL15 EIF4G2 LSR IFNGR2 PTPN12 CYP26A1 PTPRD BCS1L HCRT IL5 FGF2 C5AR1 EHF CASP3 AIM2 CLPX
CCR2 ST8SIA2 DHFR MCAT CXCL2 NPS YKT6 GUCY2C MPO LMBR1 NOD1 FLNC CD5 L3MBTL1 CTSA LEP WAPL LPO ADRB2 PLCG1 TRIM37 CCL13 SRI IL3 SLC17A5
LY75 CD9 EPS15 NPR1 MMP1 GRIA1 OXSM BLZF1 TRH TYR RGR MPIG6B PRKN ITCH GZMA ZNF148 NAT1 TGOLN2 CD2 FLOT1 PRL PTPN11 CCL8 GGT1 IL12RB2
SELE PLAU HSPE1 RPS12 CTBS P4HB ANTXR1 REEP5 CXCL1 CRH MRAP CREB1 NANP IARS1 TXN JUN ITGAE LAP3 NTS B3GAT1 ADSL S100A9 NLRP3 ACKR5 CCK
PARP10 IRF6 IL7 ANXA5 CASR CR1 BDNF TACR1 ABO MYLK SERPINA2 SNHG12 MDH1 ALLC CSN3 GNAQ CXCL12 IL7R GNAZ CDC42 CCL19 ARMC1 CYP3A4 NFKBIA CNTN5
LGMN PHB2 TCHH PTPN3 MC3R NAPA RAC1 HLA-DQB3 SFTPB CRTAC1 PPIG MDH2 SAA1 SYP PDYN NAAA CALCOCO2 CGA CYCS GSTA2 HLA-E RAC3 CANX IDO1 SCP2
NME2 FUT2 AVPR2 PTH2 HLA-DQA1 SYPL2 ALYREF ACHE SRPRA ACTG1 GSTA3 M6PR GSTA4 AKT1 GSTA1 GPANK1 ARAF ARG1 PER2 GLUL GML ANK1 SELPLG DBH CCR6
MMP2 TAT IL13 STAT4 SLAMF1 KLRG1 ARFIP2 BTNL2 GATA3 RIPK2 PTGS2 KIR2DS4 CYTH1 NCR3 GAL DERL1 FEZF1 ATP11A RPIA CNR1 PDSS1 MLEC FEZF2 TRGJ2 ADGB
CD300C BAHD1 AGAP3 CCL20 PARP15 LILRA2 TSN MUC1 PNMT MMUT PYGB USE1 CTSS CSHL1 IDH3G PYGL NGFR ADK MYBPC1 CFD MRM2 GC LARS1 VCL HTR3A
REXO2 IL23A HMGA2 ARL1 IDH3A APOLD1 SYT1 GAP43 RBM27 ZNF134 ZFP62 DDX27 EIF1 URB1 OR6N2 GH1 ADPRH GPR148 PRDX5 YME1L1 LUM LDHC CXCR5 ACE2 HBA2
PARS2 ARRB1 ENO2 PYGM ZP1 STX12 IDH3B MFRP TTR VCAM1 DTYMK MNT YJU2B ANKRD27 RAB6A MAP3K20 RAB32 MCM8 FRRS1 MUC3A GLRXP3 PENK ACTB HGS MAP2K3
RHD PCLAF GAST METAP1 AKAP13 SERPINC1 FLOT2 MMP23B RAG1 SHMT1 CD63 MIX23 BRI3BP HAUS6 RHCE RAB24 OR10K1 CXCL11 VIL1 H2AC20 H2AC18 H2AC19 STX6 TOLLIP PYY
ODC1 STX5 NPTXR FCN2 TRPV1 GRIA4 AGRP WASF3 C1orf141 FYRD1 CILK1 SARS1 MEA1 VAMP8 TYRP1 SV2A CLEC2B DCPS HACL2 REL RBM46 CD34 TNFSF13B CSF1 DEFB1
TIMELESS CTSB ART5 GSTM1 PRDX6 CTSZ ERAS KIR2DL1 CD59 TMSB15A NTF3 AOC3 GGT2P CCL28 SERPINA1 EXOSC5 SOCS3 MICA WASH7P RNF126 SERPINF2 SYK VPS29 GRIN2A CASP8
TREM1 WASHC1 NEU3 FYN WASH6P FCGR1A DAZAP2 FDX1 SAMM50 HRH2 PIDD1 GAD1 NR2E3 PGM1 CFHR1 LACC1 DEFB103A SELENOK WASL SLC35A2 UNG ATG2B LIPE CFH HRAS
SDCBP FBXO17 TIMP1 SERPINB6 GSTT4 RPL9 GSTT1 MGARP PTS ARPP21 URM1 RHO RNASEH2A SERPINA4 MMP12 UCP1 IL22 CHD7 CES1P1 CLEC3A NCR1 DHRS2 GTPBP6 PPP1R12A FUT4
DNM2 ATAD2 BATF2 STX16 CCNE1 CCR1 DCT CLEC4M COX5A SZRD1 MID2 SHC2 MAPK3 LYSMD1 ITGA4 ERBB2 PLAT DUT OXTR IRF9 DHX9 MB SAA2 OPN5 PGLS
SNRPA CYP2C9 RAB33A DEFB103B DDN URB2 ITGAX RGMB NDUFA5 GALM CYP20A1 PSG8 KMT2A CLEC10A PPT1 TLR10 CHRM2 COPG1 F8 SELENOO AANAT CDH3 AQP10 SPP1 TNFRSF14
PART1 SCARB1 FPR1 OR10R2 MADCAM1 ANTXR2 PSMC6 STAT6 CPN1 GRIN2B ZBTB17 OR10K2 ZP4 ELANE CRPPA NPTN EHD2 CACNG5 RAB1A PORCN ENTPD2 OR6B2 NOVA2 GPI HAS1
TRO PID1 IFNAR2 PKP3 DEFB4A NR2C2 MIF NLRC5 DERA FUT7 CXCL5 CCDC85B PIGR MUC5B CDH1 SCAMP2 IDH2 ADORA1 SLC7A13 WDR11 RAB8A CALR DHPS ANXA2 FRY
MAZ MAPK14 RLIM NDUFS3 TNFSF15 SFTPA2 CSH1 DGKH SLC17A8 LGALS3 ACSL1 MBL2 CD163 GPX5 LGALS1 CCL22 SELENOM LAMP2 SFTPA1 PLCH2 TLR7 EGFR AKIRIN2 GPX4 CAND2
TMPRSS15 HSP90AA1 TMPO KAT2B STX10 CALB2 EDDM3A FLYWCH1 NUP37 CD22 INA GHRH CYP11A1 PPA1 HSPA9 TNP1 BANF1 TLR3 SEC14L1 TIGD1 IVD RAG2 EEF1A1 CSH2 SERGEF
CREBBP CD247 POC1A DEFA3 GNAI1 CDIPT GPX1 GCGR CISH LRRK2 GNAS DYNLT1 OR5K1 ITGB2 CYBB MIER1 SLPI CXCR1 GFAP JPT1 ARFGAP3 ITPR1 NR0B1 LARGE1 CIITA
RAC2 KIR3DL2 VEGFA IFNA2 EDNRB PTPRC HLA-DMA HAUS3 KRT39 TMEM131 PKD2L1 ACRV1 RTP4 GLS ACO2 PDE4A CYP2C19 LATS1 BPI TMX3 SLC12A1 LIPT2 HMSD MAPK1 OSTC
GAPDH INVS BAX ASL CTSG CD300E ALG5 GET4 EDN3 FYB1 MPI PTPN22 HES5 EPN1 GRIP1 NBPF10 CCL17 KCNMA1 CALCR IL1R1 CSPG5 HLA-DPB1 KIR2DL2 SLC32A1 CTTN
ERO1A PLEK2 CHIT1 SOCS1 SPG7 ACOT13 EPHA4 BATF3 DCSTAMP IL18R1 MLN ANKLE1 HDAC11 BORA OPN4 RIGI SLC9A2 AADACL3 ATP12A ATP4A SLCO1B1 PIGC NT5E KCNJ2 CSF2RA
WIPF2 PGRMC1 CREG1 THBD ENO1 PKM KLRK1 MARCO IRAK4 ATR SPSB3 PRSS21 PLA2G4A CFLAR TJP1 IRF3 PRPF18 LYN DPP4 CCL21 F2R CDK2AP1 CNOT1 CABIN1 PARP14
OR1A1 SLC30A2 UST VPS11 HTR1A GP2 CARD9 GNRHR AMIGO2 SAG ITPA IRAG1 EZR A1BG MFAP2 GLS2 YBX3 HIF3A ST20 PPP2CA TRPC3 IGF2 ASB14 ATG9B FAM135B
LRSAM1 PLAUR PDGFB LBP ACKR1 CORO2A KLRC1 GLTP MME SGSM3 JAK2 PTGIR LGALS7 PATE1 CD36 RPL4 PIM2 CYP21A2 MTO1 IGF2R KLRA1P ESR1 CNTF IGHV6-1 EDDM3B
PDP1 ROM1 SLC9A6 MUC2 CTSE VIPR1 IL17F ZBTB32 MASP1 LAG3 SV2B AZU1 GPHN EED CTDSP1 BCL2L1 SLC25A16 SPSB1 HLA-G SLC9A5 IGHV3-9 STAR CELA3B CRAT CSK
HAMP PHGDH C1QTNF12 SPSB4 HCFC2 ADPRS LHCGR SELP KLK3 COX8A DUSP16 LPL CTSL TRGC2 ZNF185 POLRMT SLC35B4 RRM1 AQP2 VAPB ASPN RFXANK LHB SCARB2 MMP3
HLA-DQB1 ISYNA1 AFP MARCHF3 THEM5 TPO GDNF CCL25 PGF IFI30 USP34 ASCL3 GHITM DYNLRB1 PKN1 OAT F12 CD53 RAB3A FOXM1 NUBPL BIN3 STAT3 EDN1 METAP2
NAGS TOP3A XYLB KDM5D KITLG CD72 DLD TGM1 IMMT SLC9A9 AQP1 CHD4 PCSK4 SRCIN1 INSR FLT3 SLC9A3 PLEKHF1 DCLK3 EGR3 CAMK2G ATP5F1E SLC5A4 FOSB ZP2
PROS1 RBFOX3 PER3 SLC35D3 KIZ GLO1 CWC15 TRAF6 TAS1R1 HBE1 TSFM PPP5C FOLH1 HEMK1 CCDC88B SLC18A3 ZMPSTE24 TP63 WDHD1 HEXA MEGF6 ARHGAP42 CYP27B1 NVL RPS6
SEBOX NADK CA2 COPE SAR1A STMN2 LTA4H TSKU OARD1 CA4 CYP1A2 LNX2 PRAMEF9 JAK3 CX3CL1 CYP51A1 LDLR BDP1 ARRB2 SCYL3 CYP4F22 CLPS CAV2 RAB1B TKFC
HSD11B2 PPP2CB SEPTIN4 CPNE6 PGLYRP1 PPP6C C4A SEPTIN1 MMP7 C1S KIR2DL3 HMGB1 PLAA GRM1 ABCB1 NOTCH1 CCL1 AICDA DLL1 ATP2C1 ACD CCDC27 CCR3 CD52 TET1
SORBS3 LIPI TMEM11 NPPA NLRP1 PPP1CB BCKDHB CEACAM1 AGPS PASK EMP2 EMC3 KLK8 GGH MAD2L2 USP18 PPARGC1B PTPN1 ITPR3 PPP3CC EOMES NEIL3 RBKS SDF4 CD28
MEST RPE65 PSTK HBA1 GLDC CLDN4 VASP SOS1 SYVN1 SIRPA MICOS13 NDUFS4 MAP2 MYO3B PPP3CB SLC71A1 GABRD FMO2 NKX2-1 FBXW2 HSF2 IFT122 ABCB8 OR2H2 MTCP1
JTB PSMB9 SPTLC1 PDE6D GATM BCO1 ABCF2 GBP1 PURB OR13F1 MAP6 XCL1 ZNF436 PRDX1 PXN KCNA5 SGTA PURA RPS19 PRKCD CKAP2 CPZ NCF4 PAX3 KIF1C
SH3BP5 PYCARD ADSS2 KLKB1 MRS2 PSME2 SECTM1 CLEC3B TTC39A AMD1 NCF2 ZNF77 RARA MYLIP PLEC SERPING1 IRS4 ACOT8 LSP1 MCRIP2 USP9X STK39 FSCN2 ECI2 TCN2
IL18BP ANGPTL7 SNTG1 ISG15 UCK2 SKP1 COL6A1 TST VAMP4 NAA50 TNFAIP6 TNFRSF11A NAIP CSN2 TIPARP SPATA19 ATG14 MCFD2 GAB2 ABCA3 HES4 OTP CHAD LIAS RAN
GCAT FXN ABI1 PRAMEF6 DNASE1L1 ANK2 ALAS1 HAND1 VILL NLRP12 ECHS1 FKBP1A CTSW RCE1 BCL2A1 NCF1C SCRIB CLEC4A ANOS1 THAP3 ZFYVE1 EPC2 NCF1 IKBKB TBX22
CASS4 RNF25 IKBKG RANBP1 H1-1 RIMS1 TNFRSF9 CEP104 ABCC4 PPIL2 ARHGAP44 ATG3 ABCC6 ISG20 NR4A1 SERPINA5 ROCK1P1 KCNIP4 ADRA2A ZC3HC1 KRT19 DEFB104B GPT SETD2 PDLIM5
PSMA7 MORF4 PPID C11orf40 WNT10A REST PLA2G2A PRG1 FGFBP2 CHST3 KRT75 CCL7 YAP1 RIPK1 ARHGAP32 FBN2 ROCK1 COA8 IER3 MAFF TKT ALCAM PIN1 ICMT ZNF197
TRAP1 COPA ARHGDIA PRKCZ CDR2 BIRC3 FKBP2 SLC1A5 THADA CEACAM8 SPTBN2 PLA2G10 DUSP3 DDX19B MVK PSD QRSL1 LAMP3 OAS1 RNF34 POMP DUOX1 RENBP HPRT1 TYMP
ACTG2 SDC1 REN BRD3 CHORDC1 IL1R2 LIG3 SPI1 VWF IRF2 ENSA DUOX2 TNFRSF13B BIN1 IFNAR1 CEBPE TNFAIP3 CUX1 PEX3 POLG TICAM2 LRRC25 HPSE CD74 NFKBIB
IRX2-DT TMEM126A SCAI NRIP1 TAMALIN RPL31 GCH1 SEL1L ACADS FBLN5 SNAP25 SELENOH SELENOI KCND2 AK6 ATF1 HDAC5 CASP4 SLC29A3 PLIN1 ARHGAP1 ANO9 HCK SNRPA1 PADI4
HAND2 SLC18A2 RPL13 SDC4 CXCR6 AP2B1 SEMG1 FAM131C CYBA TADA3 STYK1 VDAC2 SELENOS RPS28 CST6 RERE KCNAB2 KAT8 BLNK SLC25A13 CFB OSGEP UBASH3B CUL1 DYNLRB2
RPS5 SCAF11 MRPS7 SRY FCN1 CGB7 RPS23 CGB5 NDUFA9 HMOX1 SNAPIN GYG1 KCNH4 MIB2 SLC7A4 CGB3 CGB8 CD70 CCKAR MYBBP1A LNX1 ACP1 COX6CP4 PLIN2 UBA52
HOPX CEACAM3 BMAL1 SV2C CDC73 SEPTIN10 C1D RPS18P12 RPS18 GADD45B GREM2 RHAG EREG DSPP IGH TNFSF8 SLC3A2 CST4 HMCES IRAK3 CEACAM6 ADORA2A BPTF HRC TLR8
RSU1 PMM2 RELA SLC37A1 LDHA TUBE1 CASD1 RER1 SERPIND1 ABHD14A BDH2 KIFBP MTMR12 ADD1 G3BP1 CDH5 INTS11 MAF PFN4 MYLK3 PTGER4 RGS8 NT5C SERPINB2 HELLS
DENND2B RORC BPGM SLC9A1 APBB1IP PEX2 IRF7 CLCN6 PGAM2 BECN1 FBXO21 BCL2L11 SIVA1 CMAS MYO1F TXNL4B SF3B2 S100A10 PITX1 TMEM245 NCAPD3 OCRL HES2 PLA2G6 NXT1
SMAD9 IL31 NABP1 C1QTNF5 STX17 ABCB6 IL32 ARHGEF26 KLHL12 PROCR CYP2A6 B3GALT4 ME3 TXNL1 PDCD2 PFN1 LITAF PTK2 KLHL17 GLYR1 OVGP1 CASP5 DLST F9 CRLF1
PFN2 TECR AMELY SPTB CYP2C8 TRIP10 KRT24 PRAMEF20 ITGA5 SERPINB8 RNGTT DNAJB1 FES RPL7 SLC6A1 B4GALNT2 MTMR11 FCGRT DCXR METTL13
